PD227902
Homo sapiens, Probes & Drugs

Targets (12):
- ALDH1A1 (aldehyde dehydrogenase 1 family member A1): biochemical pActivity 6.3
- FFP: biochemical pActivity 4.3
- FTL (ferritin light chain): biochemical pActivity 4.3
- HPGD (15-hydroxyprostaglandin dehydrogenase): biochemical pActivity 4.8
- KMT2A (lysine methyltransferase 2A): biochemical pActivity 4.55
- MAPT (microtubule associated protein tau): biochemical pActivity 5.25
- MEN1 (menin 1): biochemical pActivity 4.55
- POLB (DNA polymerase beta): biochemical pActivity 4.95
- RECQL (RecQ like helicase): biochemical pActivity 4.45
- RORC (RAR related orphan receptor C): biochemical pActivity 4.45
- TGR: biochemical pActivity 6.4
- THRB (thyroid hormone receptor beta): biochemical pActivity 4.4
